Organism: Homo sapiens
Source: miEAA, GO Annotations indirect mature

microRNAs (244):
hsa-let-7a-5p, hsa-let-7b-5p, hsa-let-7c-5p, hsa-let-7d-5p, hsa-let-7e-5p, hsa-let-7f-5p, hsa-let-7g-5p, hsa-let-7i-5p, hsa-miR-1-3p, hsa-miR-100-5p, hsa-miR-101-3p, hsa-miR-105-5p, hsa-miR-106a-5p, hsa-miR-106b-5p, hsa-miR-10a-5p, hsa-miR-1180-3p, hsa-miR-1207-3p, hsa-miR-1273h-3p, hsa-miR-1273h-5p, hsa-miR-1285-3p, hsa-miR-129-5p, hsa-miR-1301-3p, hsa-miR-130b-5p, hsa-miR-132-3p, hsa-miR-134-5p,
hsa-miR-1343-3p, hsa-miR-135a-5p, hsa-miR-135b-5p, hsa-miR-137-3p, hsa-miR-139-3p, hsa-miR-141-3p, hsa-miR-143-3p, hsa-miR-143-5p, hsa-miR-146a-5p, hsa-miR-146b-5p, hsa-miR-149-3p, hsa-miR-149-5p, hsa-miR-1587, hsa-miR-16-5p, hsa-miR-17-5p, hsa-miR-186-5p, hsa-miR-18a-5p, hsa-miR-18b-5p, hsa-miR-1908-5p, hsa-miR-193b-3p, hsa-miR-196a-3p, hsa-miR-196a-5p, hsa-miR-196b-5p, hsa-miR-200a-3p, hsa-miR-202-3p,
hsa-miR-20a-5p, hsa-miR-20b-5p, hsa-miR-21-5p, hsa-miR-214-5p, hsa-miR-224-5p, hsa-miR-2392, hsa-miR-23b-3p, hsa-miR-24-3p, hsa-miR-26a-5p, hsa-miR-26b-3p, hsa-miR-26b-5p, hsa-miR-28-3p, hsa-miR-296-3p, hsa-miR-298, hsa-miR-302a-3p, hsa-miR-302b-3p, hsa-miR-302c-3p, hsa-miR-302d-3p, hsa-miR-302e, hsa-miR-30b-3p, hsa-miR-30c-1-3p, hsa-miR-30c-2-3p, hsa-miR-3118, hsa-miR-3125, hsa-miR-3146,
hsa-miR-3160-3p, hsa-miR-3187-5p, hsa-miR-3202, hsa-miR-320a-3p, hsa-miR-320b, hsa-miR-320c, hsa-miR-335-5p, hsa-miR-3605-5p, hsa-miR-361-5p, hsa-miR-3620-5p, hsa-miR-3658, hsa-miR-3678-3p, hsa-miR-3689a-3p, hsa-miR-3689b-3p, hsa-miR-3689c, hsa-miR-3689d, hsa-miR-372-3p, hsa-miR-373-3p, hsa-miR-374b-3p, hsa-miR-377-5p, hsa-miR-378a-5p, hsa-miR-378g, hsa-miR-3913-3p, hsa-miR-3916, hsa-miR-3929,
hsa-miR-3934-5p, hsa-miR-423-5p, hsa-miR-425-5p, hsa-miR-4266, hsa-miR-4284, hsa-miR-4310, hsa-miR-4311, hsa-miR-433-3p, hsa-miR-4455, hsa-miR-4458, hsa-miR-4474-3p, hsa-miR-4478, hsa-miR-4492, hsa-miR-4498, hsa-miR-4500, hsa-miR-4505, hsa-miR-4524a-5p, hsa-miR-4524b-5p, hsa-miR-4533, hsa-miR-455-3p, hsa-miR-4656, hsa-miR-4661-3p, hsa-miR-4675, hsa-miR-4685-5p, hsa-miR-4690-5p,
hsa-miR-4695-5p, hsa-miR-4701-5p, hsa-miR-4707-5p, hsa-miR-4708-5p, hsa-miR-4710, hsa-miR-4719, hsa-miR-4728-5p, hsa-miR-4741, hsa-miR-4770, hsa-miR-4779, hsa-miR-4786-5p, hsa-miR-4793-3p, hsa-miR-484, hsa-miR-485-5p, hsa-miR-5001-5p, hsa-miR-5004-5p, hsa-miR-508-5p, hsa-miR-5189-5p, hsa-miR-5197-3p, hsa-miR-519d-3p, hsa-miR-520a-3p, hsa-miR-520b-3p, hsa-miR-520c-3p, hsa-miR-520d-3p, hsa-miR-520e-3p,
hsa-miR-526b-3p, hsa-miR-548aa, hsa-miR-548ap-3p, hsa-miR-548as-3p, hsa-miR-548at-3p, hsa-miR-548ay-3p, hsa-miR-548t-3p, hsa-miR-550a-5p, hsa-miR-552-3p, hsa-miR-5589-5p, hsa-miR-5787, hsa-miR-6079, hsa-miR-6086, hsa-miR-6088, hsa-miR-6089, hsa-miR-609, hsa-miR-612, hsa-miR-6128, hsa-miR-6131, hsa-miR-6134, hsa-miR-615-3p, hsa-miR-6165, hsa-miR-621, hsa-miR-627-5p, hsa-miR-640,
hsa-miR-651-5p, hsa-miR-6510-5p, hsa-miR-6512-3p, hsa-miR-6514-3p, hsa-miR-6516-5p, hsa-miR-652-3p, hsa-miR-661, hsa-miR-665, hsa-miR-6720-5p, hsa-miR-6742-3p, hsa-miR-6757-3p, hsa-miR-6771-3p, hsa-miR-6772-5p, hsa-miR-6776-5p, hsa-miR-6779-5p, hsa-miR-6780a-5p, hsa-miR-6783-3p, hsa-miR-6785-5p, hsa-miR-6788-5p, hsa-miR-6799-5p, hsa-miR-6807-5p, hsa-miR-6811-3p, hsa-miR-6825-5p, hsa-miR-6829-5p, hsa-miR-6837-5p,
hsa-miR-6847-3p, hsa-miR-6847-5p, hsa-miR-6849-3p, hsa-miR-6851-5p, hsa-miR-6852-5p, hsa-miR-6859-5p, hsa-miR-6860, hsa-miR-6880-5p, hsa-miR-6883-5p, hsa-miR-6884-5p, hsa-miR-6894-5p, hsa-miR-708-5p, hsa-miR-7106-5p, hsa-miR-7113-5p, hsa-miR-7151-3p, hsa-miR-7153-3p, hsa-miR-7154-3p, hsa-miR-7157-5p, hsa-miR-7160-5p, hsa-miR-744-5p, hsa-miR-760, hsa-miR-762, hsa-miR-766-3p, hsa-miR-769-5p, hsa-miR-7703,
hsa-miR-7847-3p, hsa-miR-7850-5p, hsa-miR-7853-5p, hsa-miR-7854-3p, hsa-miR-7855-5p, hsa-miR-7977, hsa-miR-802, hsa-miR-8081, hsa-miR-887-5p, hsa-miR-890, hsa-miR-924, hsa-miR-92a-3p, hsa-miR-92b-3p, hsa-miR-93-5p, hsa-miR-937-5p, hsa-miR-939-3p, hsa-miR-98-5p, hsa-miR-99a-5p, hsa-miR-99b-3p

microRNA set: respiratory chain complex IV (GO:0045277)
